GO term: 3-phosphoshikimate 1-carboxyvinyltransferase activity
Species: Aspergillus nidulans FGSC A4
Database: Gene Ontology annotations
Description: Catalysis of the reaction: 3-phosphoshikimate + phosphoenolpyruvate = 5-O-(1-carboxyvinyl)-3-phosphoshikimate + phosphate.
Identifier: GO:0003866
Parent terms: is a transferase activity, transferring alkyl or aryl (other than methyl) groups
Aspect: molecular function
Evidence codes: IBA biological aspect of ancestor; IEA electronic annotation

Genes annotated directly (3):
- ANIA_08886 (repressor protein): enables, IBA
- aromA: enables, IBA; IEA
- qutR: enables, IBA
